squalene synthase [NAD(P)H] activity
Canis lupus familiaris, Gene Ontology annotations

Catalysis of the reaction: 2 (2E,6E)-farnesyl diphosphate + H+ + NAD(P)H = 2 diphosphate + NAD(P)+ + squalene.

Identifier: GO:0051996
Synonyms: presqualene synthase activity; presqualene-diphosphate synthase activity; squalene synthase activity
Parent terms: is a prenyltransferase activity
Aspect: molecular function
Evidence codes: IEA electronic annotation

Genes annotated directly (1):
- FDFT1 (farnesyl-diphosphate farnesyltransferase 1): enables, IEA
